GO term: positive regulation of protein localization to endoplasmic reticulum
Species: Drosophila melanogaster
Database: Gene Ontology annotations
Description: Any process that activates or increases the frequency, rate or extent of protein localization to endoplasmic reticulum.
Identifier: GO:1905552
Synonyms: positive regulation of protein localisation in endoplasmic reticulum; positive regulation of protein localization in endoplasmic reticulum; positive regulation of protein localization in ER; up regulation of protein localisation in endoplasmic reticulum; up regulation of protein localization in endoplasmic reticulum; up regulation of protein localization in ER
Parent terms: is a positive regulation of protein localization; is a regulation of protein localization to endoplasmic reticulum
Regulates: positively regulates protein localization to endoplasmic reticulum
Aspect: biological process
Evidence codes: IMP mutant phenotype

Genes annotated directly (1):
- Rep (Rab escort protein): involved in, IMP PMID:29935791
